# mucopolysaccharidosis Ih

Organism: Xenopus laevis
Source: Alliance of Genome Resources disease annotations
Evidence codes: IEA electronic annotation

A mucopolysaccharidosis I characterized by a severe phenotype that includes dysostosis multiplex, cognitive impairment, heart disease, respiratory problems, corneal clouding, hepatosplenomegaly, coarse facies and reduced life expectancy that has material basis in homozygous or compound heterozygous mutation in the IDUA gene on chromosome 4p16.3.

Associated genes (1):
- idua.L (alpha-L-iduronidase L homeolog): implicated via orthology, IEA based on IDUA (Hsa)

Identifier: DOID:0111390
Synonyms: dysostosis multiplex; dysostosis multiplex syndrome; Gargoylism; Gargoylisms; Hurler's Disease; Hurler's Syndrome
Parent terms: is a autosomal recessive disease; is a mucopolysaccharidosis I
